Relations of Homo sapiens LOXL2 in curated interaction databases, through Pathway Commons

LOXL2 interacts with A2ML1 (BioGRID) [PMID 31409639]; ABCF1 (BioGRID) [PMID 31409639]; ABCF2 (BioGRID) [PMID 31409639]; ACADVL (BioGRID) [PMID 31409639]; ACO2 (BioGRID) [PMID 31409639]; ACTN1 (BioGRID) [PMID 31409639]; ACTN4 (BioGRID) [PMID 31409639]; ADAMTS10 (IntAct) [PMID 29758265]; ADAMTS4 (IntAct/BioGRID) [PMID 28514442, 33961781]; AHCY (BioGRID) [PMID 31409639]; AHNAK (BioGRID) [PMID 31409639]; ALB (BioGRID) [PMID 31409639]; ALDH1A3 (BioGRID) [PMID 31409639]; ALDH2 (BioGRID) [PMID 31409639]; ALDOA (BioGRID) [PMID 31409639]; ALDOC (BioGRID) [PMID 31409639]; ALKBH7 (BioGRID) [PMID 33961781]; ALPP (BioGRID) [PMID 33961781]; ANXA1 (BioGRID) [PMID 31409639]; ARF3 (IntAct) [PMID 31911079]; ARG1 (BioGRID) [PMID 31409639]; ATAD3A (BioGRID) [PMID 31409639]; ATP1A1 (BioGRID) [PMID 31409639]; ATP5F1A (BioGRID) [PMID 31409639]; ATP5F1B (BioGRID) [PMID 31409639].
LOXL2 interacts with AZGP1 (BioGRID) [PMID 31409639]; BCLAF1 (BioGRID) [PMID 31409639]; BLMH (BioGRID) [PMID 31409639]; BRCA1 (BioGRID) [PMID 34591612]; BRICD5 (BioGRID) [PMID 33961781]; BTNL2 (BioGRID) [PMID 33961781]; C1QB (BioGRID) [PMID 33961781]; C1orf54 (BioGRID) [PMID 33961781]; C3 (BioGRID) [PMID 31409639]; CA6 (BioGRID) [PMID 33961781]; CAD (BioGRID) [PMID 31409639]; CALM1 (BioGRID) [PMID 31409639]; CALM2 (BioGRID) [PMID 31409639]; CALM3 (BioGRID) [PMID 31409639]; CALML5 (BioGRID) [PMID 31409639]; CALR (BioGRID) [PMID 31409639]; CANX (BioGRID) [PMID 31409639]; CAP1 (BioGRID) [PMID 31409639]; CAPN1 (BioGRID) [PMID 31409639]; CAPN2 (IntAct) [PMID 31911079]; CASP14 (BioGRID) [PMID 31409639]; CAT (BioGRID) [PMID 31409639]; CCDC7 (BioGRID) [PMID 31409639]; CCN1 (BioGRID) [PMID 31409639]; CCT2 (BioGRID) [PMID 31409639].
LOXL2 interacts with CCT3 (BioGRID) [PMID 31409639]; CCT4 (BioGRID) [PMID 31409639]; CCT6A (BioGRID) [PMID 31409639]; CCT7 (BioGRID) [PMID 31409639]; CCT8 (BioGRID) [PMID 31409639]; CDSN (BioGRID) [PMID 31409639]; CEACAM8 (BioGRID) [PMID 33961781]; CFC1 (BioGRID) [PMID 33961781]; CKAP4 (BioGRID) [PMID 31409639]; CLTC (BioGRID) [PMID 31409639]; CMA1 (BioGRID) [PMID 33961781]; COPA (BioGRID) [PMID 31409639]; COPB1 (BioGRID) [PMID 31409639]; COPG2 (BioGRID) [PMID 31409639]; CRIPTO (BioGRID) [PMID 33961781]; CS (BioGRID) [PMID 31409639]; CSDE1 (BioGRID) [PMID 31409639]; CSE1L (BioGRID) [PMID 31409639]; CST11 (BioGRID) [PMID 33961781]; CST6 (BioGRID) [PMID 31409639]; CSTA (BioGRID) [PMID 31409639]; CSTB (BioGRID) [PMID 31409639]; CSTL1 (BioGRID) [PMID 33961781]; CTSD (BioGRID) [PMID 31409639]; CTTN (BioGRID) [PMID 31409639].
LOXL2 interacts with CYCS (BioGRID) [PMID 31409639]; DAPK1 (IntAct/BioGRID) [PMID 29513927]; DDB1 (BioGRID) [PMID 31409639]; DDX17 (BioGRID) [PMID 31409639]; DDX21 (BioGRID) [PMID 31409639]; DDX27 (BioGRID) [PMID 31409639]; DDX3X (BioGRID) [PMID 31409639]; DEFA1 (IntAct/BioGRID) [PMID 28514442, 33961781]; DEFA1B (IntAct/BioGRID) [PMID 28514442, 33961781]; DEFA5 (IntAct/BioGRID) [PMID 28514442, 33961781]; DEFB136 (BioGRID) [PMID 33961781]; DHX15 (IntAct/BioGRID) [PMID 29021621, 31409639]; DHX9 (BioGRID) [PMID 31409639]; DIRAS2 (BioGRID) [PMID 31409639]; DNAJB11 (BioGRID) [PMID 31409639]; DNAJB9 (BioGRID) [PMID 33961781]; ECEL1 (BioGRID) [PMID 33961781]; ECM1 (BioGRID) [PMID 31409639]; EDN3 (BioGRID) [PMID 33961781]; EEA1 (BioGRID) [PMID 31409639]; EFTUD2 (BioGRID) [PMID 31409639]; EGFL7 (IntAct) [PMID 18497746]; EIF3A (BioGRID) [PMID 31409639]; EIF4A1 (BioGRID) [PMID 31409639]; EIF4B (BioGRID) [PMID 31409639].
LOXL2 interacts with EIF5A2 (BioGRID) [PMID 31409639]; EIF6 (BioGRID) [PMID 31409639]; ELSPBP1 (BioGRID) [PMID 33961781]; ENO1 (BioGRID) [PMID 31409639]; EPHA7 (BioGRID) [PMID 33961781]; EPRS1 (BioGRID) [PMID 31409639]; ERLIN1 (BioGRID) [PMID 31409639]; ERLIN2 (BioGRID) [PMID 31409639]; ERO1A (BioGRID) [PMID 31409639]; ERP44 (BioGRID) [PMID 31409639]; EVPL (BioGRID) [PMID 31409639]; EZR (BioGRID) [PMID 31409639]; FABP5 (BioGRID) [PMID 31409639]; FASN (BioGRID) [PMID 31409639]; FBXO2 (BioGRID) [PMID 33961781]; FBXO6 (BioGRID) [PMID 32409323, 33961781]; FBXO7 (IntAct/BioGRID) [PMID 28514442, 33961781]; FEN1 (BioGRID) [PMID 31409639]; FLII (BioGRID) [PMID 31409639]; FLNB (BioGRID) [PMID 31409639]; FSCN1 (BioGRID) [PMID 31409639]; FXR1 (BioGRID) [PMID 31409639]; FXR2 (BioGRID) [PMID 31409639]; GANAB (BioGRID) [PMID 31409639]; GAPDH (BioGRID) [PMID 31409639].
LOXL2 interacts with GDI2 (BioGRID) [PMID 31409639]; GGCT (BioGRID) [PMID 31409639]; GGH (BioGRID) [PMID 33961781]; GOT2 (BioGRID) [PMID 31409639]; GPI (BioGRID) [PMID 31409639]; GPIHBP1 (BioGRID) [PMID 33961781]; GSDMA (BioGRID) [PMID 31409639]; GSN (BioGRID) [PMID 31409639]; GSTP1 (BioGRID) [PMID 31409639]; H1-2 (BioGRID) [PMID 31409639]; H1-5 (BioGRID) [PMID 31409639]; H2AC12 (BioGRID) [PMID 31409639]; H2AC21 (BioGRID) [PMID 31409639]; H2AC4 (BioGRID) [PMID 31409639]; H2AC8 (BioGRID) [PMID 31409639]; H2AZ1 (BioGRID) [PMID 31409639]; H2BC11 (BioGRID) [PMID 31409639]; H2BC12 (BioGRID) [PMID 31409639]; H3-3A (BioGRID) [PMID 31409639]; H3-3B (BioGRID) [PMID 31409639]; H3-7 (BioGRID) [PMID 31409639]; H4C1 (BioGRID) [PMID 31409639]; H4C11 (BioGRID) [PMID 31409639]; H4C12 (BioGRID) [PMID 31409639]; H4C13 (BioGRID) [PMID 31409639].
LOXL2 interacts with H4C14 (BioGRID) [PMID 31409639]; H4C15 (BioGRID) [PMID 31409639]; H4C16 (BioGRID) [PMID 31409639]; H4C2 (BioGRID) [PMID 31409639]; H4C3 (BioGRID) [PMID 31409639]; H4C4 (BioGRID) [PMID 31409639]; H4C5 (BioGRID) [PMID 31409639]; H4C6 (BioGRID) [PMID 31409639]; H4C8 (BioGRID) [PMID 31409639]; H4C9 (BioGRID) [PMID 31409639]; HADHA (BioGRID) [PMID 31409639]; HAL (BioGRID) [PMID 31409639]; HBB (BioGRID) [PMID 31409639]; HDAC2 (IntAct) [PMID 29785119]; HK1 (BioGRID) [PMID 31409639]; HK2 (BioGRID) [PMID 31409639]; HNRNPAB (BioGRID) [PMID 31409639]; HNRNPC (BioGRID) [PMID 31409639]; HNRNPD (BioGRID) [PMID 31409639]; HNRNPF (IntAct) [PMID 31911079]; HNRNPH1 (BioGRID) [PMID 31409639]; HNRNPL (BioGRID) [PMID 28611215]; HNRNPM (BioGRID) [PMID 31409639]; HNRNPR (BioGRID) [PMID 31409639]; HNRNPU (BioGRID) [PMID 31409639].
LOXL2 interacts with HSD17B4 (BioGRID) [PMID 31409639]; HSP90AA1 (BioGRID) [PMID 31273033]; HSP90B1 (BioGRID) [PMID 31409639]; HSPA5 (BioGRID) [PMID 31409639]; HSPB1 (BioGRID) [PMID 31409639]; HSPD1 (BioGRID) [PMID 31409639]; HSPG2 (IntAct) [PMID 31911079]; HSPH1 (BioGRID) [PMID 31409639]; HYOU1 (BioGRID) [PMID 31409639]; IARS1 (BioGRID) [PMID 31409639]; IDE (BioGRID) [PMID 31409639]; IDS (IntAct/BioGRID) [PMID 26186194, 28514442]; IGFL3 (BioGRID) [PMID 33961781]; IGLL5 (BioGRID) [PMID 33961781]; IK (IntAct/BioGRID) [PMID 28514442]; IL12RB1 (IntAct/BioGRID) [PMID 26186194, 28514442, 33961781]; IL5RA (BioGRID) [PMID 33961781]; ILF2 (BioGRID) [PMID 31409639]; ILF3 (BioGRID) [PMID 31409639]; INSL5 (IntAct/BioGRID) [PMID 28514442, 33961781]; IVL (BioGRID) [PMID 31409639]; KARS1 (BioGRID) [PMID 31409639]; KHDRBS1 (BioGRID) [PMID 31409639]; KIF14 (BioGRID) [PMID 31586073]; KLK11 (IntAct/BioGRID) [PMID 26186194, 28514442, 33961781].
LOXL2 interacts with KLK15 (BioGRID) [PMID 33961781]; KLK5 (IntAct/BioGRID) [PMID 26186194, 28514442, 33961781]; KPLCE (BioGRID) [PMID 31409639]; KPNB1 (BioGRID) [PMID 31409639]; L3MBTL2 (BioGRID) [PMID 31409639]; LATS1 (BioGRID) [PMID 35271888]; LCN1 (BioGRID) [PMID 31409639]; LCP1 (BioGRID) [PMID 31409639]; LGALS3BP (BioGRID) [PMID 31409639]; LGALS7 (BioGRID) [PMID 31409639]; LGALS7B (BioGRID) [PMID 31409639]; LIPG (BioGRID) [PMID 33961781]; LMNB1 (BioGRID) [PMID 31409639]; LMNB2 (BioGRID) [PMID 31409639]; LRP1 (IntAct/BioGRID) [PMID 28514442, 33961781]; LTF (BioGRID) [PMID 31409639]; LY86 (BioGRID) [PMID 33961781]; LYPD1 (BioGRID) [PMID 33961781]; LYPD4 (BioGRID) [PMID 33961781]; LYZ (BioGRID) [PMID 31409639]; LYZL2 (IntAct/BioGRID) [PMID 28514442, 33961781]; MACF1 (BioGRID) [PMID 31409639]; MACROH2A1 (BioGRID) [PMID 31409639]; MAGEA4 (BioGRID) [PMID 31409639]; MAGOHB (BioGRID) [PMID 31409639].
LOXL2 interacts with MAP4 (BioGRID) [PMID 31409639]; MAP4K3 (BioGRID) [PMID 31409639, 33961781]; MARCKSL1 (IntAct) [PMID 24863880]; MCM3 (BioGRID) [PMID 31409639]; MCM7 (BioGRID) [PMID 31409639]; MDH2 (BioGRID) [PMID 31409639]; ME1 (BioGRID) [PMID 31409639]; MELTF (BioGRID) [PMID 33961781]; MFAP4 (BioGRID) [PMID 33961781]; MFAP5 (BioGRID) [PMID 33961781]; MOGS (BioGRID) [PMID 31409639]; MRPS16 (BioGRID) [PMID 31409639]; MSN (BioGRID) [PMID 31409639]; MTHFD1 (BioGRID) [PMID 31409639]; MVP (BioGRID) [PMID 31409639]; MYC (BioGRID) [PMID 35013218]; MYH10 (BioGRID) [PMID 31409639]; MYH11 (BioGRID) [PMID 31409639]; MYH14 (BioGRID) [PMID 31409639]; MYH9 (BioGRID) [PMID 31409639]; MYL12A (BioGRID) [PMID 31409639]; MYL6 (BioGRID) [PMID 31409639]; MYO18A (BioGRID) [PMID 31409639]; MYO1B (BioGRID) [PMID 31409639]; MYO1C (BioGRID) [PMID 31409639].
LOXL2 interacts with MYO1D (BioGRID) [PMID 31409639]; MYO5A (BioGRID) [PMID 31409639]; NAMPTP1 (BioGRID) [PMID 31409639]; NARS1 (BioGRID) [PMID 31409639]; NAT10 (BioGRID) [PMID 31409639]; NCR3 (BioGRID) [PMID 33961781]; NIBAN2 (BioGRID) [PMID 31409639]; NOP2 (BioGRID) [PMID 31409639]; NPEPPS (BioGRID) [PMID 31409639]; NPM1 (BioGRID) [PMID 31409639]; NUMA1 (BioGRID) [PMID 31409639]; OAT (BioGRID) [PMID 31409639]; OS9 (IntAct/BioGRID) [PMID 28514442, 33961781]; P4HB (BioGRID) [PMID 31409639]; PABPC1 (BioGRID) [PMID 31409639]; PABPC4 (BioGRID) [PMID 31409639]; PARP1 (IntAct/BioGRID) [PMID 31409639, 31911079]; PCBP1 (BioGRID) [PMID 31409639]; PCBP2 (BioGRID) [PMID 31409639]; PDGFRA (BioGRID) [PMID 33961781]; PDIA3 (IntAct/BioGRID) [PMID 17170699, 31409639]; PDIA4 (BioGRID) [PMID 31409639]; PFKL (BioGRID) [PMID 31409639]; PFKP (BioGRID) [PMID 31409639]; PFN1 (BioGRID) [PMID 31409639].
LOXL2 interacts with PGAM2 (BioGRID) [PMID 31409639]; PGK1 (BioGRID) [PMID 31409639]; PGM1 (BioGRID) [PMID 31409639]; PHGDH (BioGRID) [PMID 31409639]; PI15 (BioGRID) [PMID 33961781]; PIP (BioGRID) [PMID 31409639]; PKM (IntAct/BioGRID) [PMID 31409639, 31911079]; PLAUR (IntAct/BioGRID) [PMID 26186194, 28514442, 33961781]; PLS3 (BioGRID) [PMID 31409639]; POF1B (BioGRID) [PMID 31409639]; POTEE (BioGRID) [PMID 31409639]; PPIA (BioGRID) [PMID 31409639]; PPL (BioGRID) [PMID 31409639]; PPM1B (BioGRID) [PMID 31409639]; PPP2R1A (BioGRID) [PMID 31409639]; PPP2R5A (BioGRID) [PMID 31409639]; PRDX1 (BioGRID) [PMID 31409639]; PRDX2 (BioGRID) [PMID 31409639]; PRG2 (BioGRID) [PMID 33961781]; PRKDC (BioGRID) [PMID 31409639]; PRPF8 (BioGRID) [PMID 31409639]; PSCA (BioGRID) [PMID 33961781]; PSG8 (IntAct/BioGRID) [PMID 28514442, 33961781]; PSMB4 (BioGRID) [PMID 31409639]; PSMD1 (BioGRID) [PMID 31409639].
LOXL2 interacts with PSMD13 (BioGRID) [PMID 31409639]; PSMD2 (BioGRID) [PMID 31409639]; PSMD3 (BioGRID) [PMID 31409639]; PTPRN2 (BioGRID) [PMID 31409639]; RARA (BioGRID) [PMID 31409639]; RARS1 (BioGRID) [PMID 31409639]; RBM10 (IntAct) [PMID 31911079]; RBM14 (IntAct/BioGRID) [PMID 28514442, 33961781]; RBMX (BioGRID) [PMID 31409639]; RCN1 (BioGRID) [PMID 31409639]; RPL11 (BioGRID) [PMID 31409639]; RPL18 (BioGRID) [PMID 31409639]; RPL22 (BioGRID) [PMID 31409639]; RPL22L1 (BioGRID) [PMID 31409639]; RPL23 (BioGRID) [PMID 31409639]; RPL23A (BioGRID) [PMID 31409639]; RPL27 (BioGRID) [PMID 31409639]; RPL27A (BioGRID) [PMID 31409639]; RPL29 (BioGRID) [PMID 31409639]; RPL3 (BioGRID) [PMID 31409639]; RPL30 (BioGRID) [PMID 31409639]; RPL31 (BioGRID) [PMID 31409639]; RPL34 (BioGRID) [PMID 31409639]; RPL35 (BioGRID) [PMID 31409639]; RPL35A (BioGRID) [PMID 31409639].
LOXL2 interacts with RPL36 (BioGRID) [PMID 31409639]; RPL4 (BioGRID) [PMID 31409639]; RPL6 (BioGRID) [PMID 31409639]; RPL7 (BioGRID) [PMID 31409639]; RPL7A (BioGRID) [PMID 31409639]; RPL8 (BioGRID) [PMID 31409639]; RPLP0 (BioGRID) [PMID 31409639]; RPLP2 (BioGRID) [PMID 31409639]; RPN1 (BioGRID) [PMID 31409639]; RPS11 (BioGRID) [PMID 31409639]; RPS12 (BioGRID) [PMID 31409639]; RPS13 (BioGRID) [PMID 31409639]; RPS14 (BioGRID) [PMID 31409639]; RPS15A (BioGRID) [PMID 31409639]; RPS16 (BioGRID) [PMID 31409639]; RPS18 (BioGRID) [PMID 31409639]; RPS19 (BioGRID) [PMID 31409639]; RPS20 (BioGRID) [PMID 31409639]; RPS23 (BioGRID) [PMID 31409639]; RPS24 (BioGRID) [PMID 31409639]; RPS25 (BioGRID) [PMID 31409639]; RPS26 (BioGRID) [PMID 31409639]; RPS4X (BioGRID) [PMID 31409639]; RPS6 (BioGRID) [PMID 31409639]; RPS8 (BioGRID) [PMID 31409639].
LOXL2 interacts with RPSA (BioGRID) [PMID 31409639]; S100A7 (BioGRID) [PMID 31409639]; S100A8 (BioGRID) [PMID 31409639]; S100A9 (BioGRID) [PMID 31409639]; SCGB2A2 (IntAct/BioGRID) [PMID 28514442]; SDF2L1 (BioGRID) [PMID 33961781]; SEL1L (BioGRID) [PMID 31409639]; SEMG1 (BioGRID) [PMID 31409639]; SF3B3 (BioGRID) [PMID 31409639]; SFN (BioGRID) [PMID 31409639]; SFPQ (BioGRID) [PMID 31409639]; SIPA1 (BioGRID) [PMID 31409639]; SIRPD (BioGRID) [PMID 33961781]; SLAIN2 (IntAct) [PMID 31911079]; SLC25A12 (BioGRID) [PMID 31409639]; SLC25A13 (BioGRID) [PMID 31409639]; SLC25A5 (BioGRID) [PMID 31409639]; SLC3A2 (BioGRID) [PMID 31409639]; SLC7A5 (BioGRID) [PMID 31409639]; SLIRP (BioGRID) [PMID 31409639]; SLURP1 (BioGRID) [PMID 33961781]; SMARCA5 (BioGRID) [PMID 31409639]; SNAI1 (IntAct) [PMID 29785119]; SND1 (BioGRID) [PMID 31409639]; SNRNP200 (BioGRID) [PMID 31409639].
LOXL2 interacts with SNRPD1 (BioGRID) [PMID 31409639]; SNRPD2 (BioGRID) [PMID 31409639]; SNRPD3 (BioGRID) [PMID 31409639]; SPINDOC (IntAct) [PMID 31911079]; SPRR2E (BioGRID) [PMID 31409639]; SPTBN1 (BioGRID) [PMID 31409639]; SRP14 (BioGRID) [PMID 31409639]; SSBP1 (BioGRID) [PMID 31409639]; SSRP1 (BioGRID) [PMID 31409639]; STIP1 (BioGRID) [PMID 31409639]; STK11 (IntAct/BioGRID) [PMID 34591612]; SUPT16H (BioGRID) [PMID 31409639]; SYNCRIP (BioGRID) [PMID 31409639]; TAFAZZIN (IntAct/BioGRID) [PMID 26186194, 28514442, 33961781]; TBC1D2B (BioGRID) [PMID 33961781]; TCP1 (BioGRID) [PMID 31409639]; TF (BioGRID) [PMID 31409639]; TFRC (BioGRID) [PMID 31409639]; TGM1 (BioGRID) [PMID 31409639]; TGM2 (BioGRID) [PMID 31409639]; TGM3 (BioGRID) [PMID 31409639]; TGOLN2 (BioGRID) [PMID 35696571]; THRAP3 (BioGRID) [PMID 31409639]; TINAGL1 (IntAct/BioGRID) [PMID 26186194, 28514442]; TKT (BioGRID) [PMID 31409639].
LOXL2 interacts with TLCD4 (IntAct) [PMID 31911079]; TMEM106B (BioGRID) [PMID 33545068]; TMEM25 (IntAct/BioGRID) [PMID 26186194, 28514442]; TMEM87A (BioGRID) [PMID 33961781]; TMOD3 (BioGRID) [PMID 31409639]; TOP1 (BioGRID) [PMID 31409639]; TOP2A (BioGRID) [PMID 31409639]; TOP2B (BioGRID) [PMID 31409639]; TP63 (BioGRID) [PMID 31409639]; TPI1 (BioGRID) [PMID 31409639]; TPM3 (BioGRID) [PMID 31409639]; TRAV20 (BioGRID) [PMID 33961781]; TRGV3 (BioGRID) [PMID 33961781]; TRIM25 (BioGRID) [PMID 29117863]; TRIM29 (BioGRID) [PMID 31409639]; TUBA4A (BioGRID) [PMID 31409639]; TUBB (IntAct) [PMID 31911079]; TUBB4B (IntAct) [PMID 31911079]; TULP3 (BioGRID) [PMID 33961781]; TXN (BioGRID) [PMID 31409639]; TXNDC17 (BioGRID) [PMID 31409639]; TYMP (BioGRID) [PMID 31409639]; UBA1 (BioGRID) [PMID 31409639]; UBBP4 (BioGRID) [PMID 31409639]; UBC (BioGRID) [PMID 31409639].
LOXL2 interacts with UBE2N (BioGRID) [PMID 31409639]; UGGT1 (BioGRID) [PMID 31409639]; UQCRC1 (BioGRID) [PMID 31409639]; UQCRC2 (BioGRID) [PMID 31409639]; VCL (BioGRID) [PMID 31409639]; VCP (BioGRID) [PMID 31409639]; VDAC2 (BioGRID) [PMID 31409639]; VIM (IntAct) [PMID 31911079]; WDR1 (BioGRID) [PMID 31409639]; WDR77 (BioGRID) [PMID 31409639]; WNT7A (IntAct/BioGRID) [PMID 28514442, 33961781]; XRCC6 (BioGRID) [PMID 31409639]; YWHAE (BioGRID) [PMID 31409639]; YWHAZ (BioGRID) [PMID 31409639].